# cardiolipin biosynthetic process

Organism: Aspergillus nidulans FGSC A4
Source: Gene Ontology annotations
Aspect: biological process
Evidence codes: IBA biological aspect of ancestor; IEA electronic annotation

The chemical reactions and pathways resulting in the formation of cardiolipin, 1,3-bis(3-phosphatidyl)glycerol.

Genes annotated directly (5):
- ANIA_00716 (phosphatidate cytidylyltransferase): involved in, IBA; IEA
- ANIA_02008 (phosphatidylglycerophosphatase): involved in, IBA
- ANIA_02261 (CDP-diacylglycerol--glycerol-3-phosphate 3-phosphatidyltransferase): involved in, IBA; IEA
- ANIA_06580 (cardiolipin synthase): involved in, IBA
- ANIA_10699 (IQ calmodulin-binding motif protein): involved in, IBA; IEA

Identifier: GO:0032049
Parent terms: is a phosphatidylglycerol biosynthetic process; is a cardiolipin metabolic process
